Disease: gestational diabetes
Species: Homo sapiens
Database: Rat Genome Database disease ontology annotations
Description: A diabetes mellitus that manifests during pregnancy.
Identifier: DOID:11714
Synonyms: GDM; gestational diabetes mellitus; maternal gestational diabetes mellitus; Pregnancy-Induced Diabetes
Parent terms: is a Pregnancy Complications; is a diabetes mellitus
Child terms with annotated genes: Fetal Macrosomia (11)
Evidence codes: EXP inferred from experiment; IAGP association of genotype and phenotype; IDA direct assay; IEP expression pattern; ISO sequence orthology; ISS sequence or structural similarity

Genes annotated directly (95):
- ACP5 (acid phosphatase 5, tartrate resistant): IAGP from ClinVar PMID:21217752
- ADCY5 (adenylate cyclase 5): IAGP from ClinVar PMID:11310626
- ADIPOQ (adiponectin, C1Q and collagen domain containing): EXP from CTD PMID:15126557; IEP PMID:19626510 | treatment, ISO PMID:23608331
- AHSG (alpha 2-HS glycoprotein): IEP PMID:12153747
- ANGPTL6 (angiopoietin like 6): IEP PMID:35876300
- APOD (apolipoprotein D): IEP PMID:6828336
- AR (androgen receptor): EXP from CTD PMID:20421132
- ATP2B1 (ATPase plasma membrane Ca2+ transporting 1): IEP PMID:36477942
- ATP2B2 (ATPase plasma membrane Ca2+ transporting 2): IEP PMID:36477942
- ATP2B3 (ATPase plasma membrane Ca2+ transporting 3): IEP PMID:36477942
- ATP2B4 (ATPase plasma membrane Ca2+ transporting 4): IEP PMID:36477942
- ATP5PO (ATP synthase peripheral stalk subunit OSCP): IAGP from ClinVar PMID:25741868
- BNIP3L (BCL2 interacting protein 3 like): ISO PMID:26512955
- CACNA1A (calcium voltage-gated channel subunit alpha1 A): IAGP from ClinVar PMID:11439943
- CALB1 (calbindin 1): IEP PMID:36477942
- CCL2 (C-C motif chemokine ligand 2): IEP PMID:18702087
- CCN2 (cellular communication network factor 2): EXP from CTD PMID:34175429
- CDKAL1 (CDKAL1 threonylcarbamoyladenosine tRNA methylthiotransferase): IAGP PMID:19002430
- CHD7 (chromodomain helicase DNA binding protein 7): IAGP from ClinVar PMID:16763960
- CPLANE1 (ciliogenesis and planar polarity effector complex subunit 1): IAGP from ClinVar PMID:25741868
- CRELD1 (CRELD disulfide isomerase 1): IAGP from ClinVar PMID:25741868
- CYP19A1 (cytochrome P450 family 19 subfamily A member 1): EXP from CTD PMID:20421132
- CYP24A1 (cytochrome P450 family 24 subfamily A member 1): IEP PMID:36477942
- CYP27B1 (cytochrome P450 family 27 subfamily B member 1): IEP PMID:36477942
- CYP2R1 (cytochrome P450 family 2 subfamily R member 1): IEP PMID:36477942
- DCN (decorin): IEP PMID:16630654
- DDX3X (DEAD-box helicase 3 X-linked): IAGP from ClinVar PMID:12535527; IAGP from ClinVar PMID:25741868
- DNAH11 (dynein axonemal heavy chain 11): IAGP from ClinVar PMID:17576681
- DNAH8 (dynein axonemal heavy chain 8): IEP PMID:36477942
- EHMT1 (euchromatic histone lysine methyltransferase 1): IAGP from ClinVar PMID:28492532
- FBN1 (fibrillin 1): IAGP from ClinVar PMID:25741868
- FGF2 (fibroblast growth factor 2): EXP from CTD PMID:20421132
- FOXM1 (forkhead box M1): ISO PMID:19833884
- G6PC1 (glucose-6-phosphatase catalytic subunit 1): ISO PMID:12595588
- GAD2 (glutamate decarboxylase 2): IDA PMID:18588707
- GCK (glucokinase): IAGP from ClinVar PMID:11508276; IAGP from ClinVar PMID:12442280; IAGP PMID:16752173; 3 more
- GGT1 (gamma-glutamyltransferase 1): IEP PMID:18937705
- GH1 (growth hormone 1): IEP PMID:3519044
- GPX1 (glutathione peroxidase 1): ISO PMID:22342560
- HBB (hemoglobin subunit beta): treatment, IDA PMID:39262735
- HNF1A (HNF1 homeobox A): IAGP PMID:16752173
- ICAM1 (intercellular adhesion molecule 1): IEP PMID:17990298; IEP PMID:19343356
- IGF1R (insulin like growth factor 1 receptor): ISO PMID:22241286
- IL10 (interleukin 10): IEP PMID:18446686
- IL6 (interleukin 6): IDA PMID:19408175
- INHBA (inhibin subunit beta A): IEP PMID:14663836; IEP PMID:7852520
- INS (insulin): IEP PMID:19269197
- INSR (insulin receptor): IDA PMID:19179458; ISO PMID:22241286
- ITPR1 (inositol 1,4,5-trisphosphate receptor type 1): IEP PMID:36477942
- ITPR2 (inositol 1,4,5-trisphosphate receptor type 2): IEP PMID:36477942
- ITPR3 (inositol 1,4,5-trisphosphate receptor type 3): IEP PMID:36477942
- KMT2E (lysine methyltransferase 2E (inactive)): IAGP from ClinVar PMID:25741868
- LEP (leptin): EXP from CTD PMID:20421132; IEP PMID:19269197
- LEPR (leptin receptor): EXP from CTD PMID:20421132; ISS from MouseDO
- LZTR1 (leucine zipper like post translational regulator 1): IAGP from ClinVar PMID:24362817
- MBL2 (mannose binding lectin 2): EXP from CTD PMID:15472209
- MECP2 (methyl-CpG binding protein 2): IAGP from ClinVar PMID:25741868
- MEN1 (menin 1): ISO PMID:17975067
- MET (MET proto-oncogene, receptor tyrosine kinase): ISS from MouseDO
- MIR133A1 (microRNA 133a-1): ISO PMID:26512955
- MIR29A (microRNA 29a): EXP from CTD PMID:31284700
- MIR330 (microRNA 330): EXP from CTD PMID:31284700
- MIR9-1 (microRNA 9-1): EXP from CTD PMID:31284700
- MTOR (mechanistic target of rapamycin kinase): IAGP from ClinVar PMID:25741868
- NARS2 (asparaginyl-tRNA synthetase 2, mitochondrial): IAGP from ClinVar PMID:25741868
- NAV2 (neuron navigator 2): IAGP from ClinVar PMID:25741868
- NEUROG3 (neurogenin 3): IAGP from ClinVar PMID:25741868
- OGG1 (8-oxoguanine DNA glycosylase): IEP PMID:36477942
- PLA2G6 (phospholipase A2 group VI): IAGP from ClinVar; IAGP from ClinVar PMID:16783378
- PLAA (phospholipase A2 activating protein): IAGP from ClinVar PMID:16199547
- PLAT (plasminogen activator, tissue type): IEP PMID:17259140
- POC1A (POC1 centriolar protein A): IAGP from ClinVar PMID:25741868
- RAF1 (Raf-1 proto-oncogene, serine/threonine kinase): IAGP from ClinVar PMID:17603482
- RBP4 (retinol binding protein 4): IEP PMID:35876300
- RELN (reelin): IAGP from ClinVar PMID:25741868
- RETN (resistin): IEP PMID:19408175
- RYR1 (ryanodine receptor 1): IEP PMID:36477942
- RYR2 (ryanodine receptor 2): IEP PMID:36477942
- RYR3 (ryanodine receptor 3): IAGP from ClinVar PMID:10664581; IEP PMID:36477942
- S100G (S100 calcium binding protein G): IEP PMID:36477942
- SAMD9 (sterile alpha motif domain containing 9): IAGP from ClinVar PMID:28492532
- SARS2 (seryl-tRNA synthetase 2, mitochondrial): IAGP from ClinVar PMID:17576681; IAGP from ClinVar PMID:25741868
- SET (SET nuclear proto-oncogene): IAGP from ClinVar PMID:25741868
- SIRT3 (sirtuin 3): EXP from CTD PMID:23956348
- SOD2 (superoxide dismutase 2): EXP from CTD PMID:23956348
- SPINK1 (serine peptidase inhibitor Kazal type 1): IAGP from ClinVar PMID:10691414
- SRRM1 (serine and arginine repetitive matrix 1): IEP PMID:24308201
- TCF7L2 (transcription factor 7 like 2): susceptibility, IAGP PMID:18984664
- TRIP11 (thyroid hormone receptor interactor 11): IAGP from ClinVar PMID:25741868
- TRPV5 (transient receptor potential cation channel subfamily V member 5): IEP PMID:36477942
- TRPV6 (transient receptor potential cation channel subfamily V member 6): IEP PMID:36477942
- UGP2 (UDP-glucose pyrophosphorylase 2): IAGP from ClinVar PMID:25741868
- UTS2 (urotensin 2): susceptibility, IAGP PMID:17327028
- VARS2 (valyl-tRNA synthetase 2, mitochondrial): IAGP from ClinVar PMID:25741868
- VDR (vitamin D receptor): IEP PMID:36477942

Genes annotated directly: IAGP from ClinVar (4):
- KDM5B (lysine demethylase 5B)
- ASXL3 (ASXL transcriptional regulator 3)
- DHX9 (DExH-box helicase 9)
- TRIP12 (thyroid hormone receptor interactor 12)

Further genes annotated to more specific terms (11):
CTR9, DIS3, DIS3L2, HNF4A, IGF1, IGFBP3, LIPC, NF1, NYNRIN, RNF135, TRIM28
